Compound: zidovudine
Species: Homo sapiens
Database: Probes & Drugs

Targets (9):
- ALB (albumin): biochemical pActivity 4.36
- ERVW-4 (endogenous retrovirus group W member 4): inhibitor; biochemical pActivity 7.4; cellular pActivity 8.14; drug target
- FLT3 (fms related receptor tyrosine kinase 3): binding agent
- GAG-POL: inhibitor
- PKM (pyruvate kinase M1/2): biochemical pActivity 4.4
- TDK: biochemical pActivity 4.9
- TERT (telomerase reverse transcriptase): inhibitor
- TK1 (thymidine kinase 1): biochemical pActivity 5.52
- TMK: biochemical pActivity 4.55
